GO term: sensory perception of smell (part 3 of 3)
Species: Mus musculus
Database: Gene Ontology annotations
Description: The series of events required for an organism to receive an olfactory stimulus, convert it to a molecular signal, and recognize and characterize the signal. Olfaction involves the detection of chemical composition of an organism's ambient medium by chemoreceptors. This is a neurological process.
Identifier: GO:0007608
Synonyms: olfaction; scent perception; sense of smell; smell perception
Parent terms: is a sensory perception of chemical stimulus
Child terms with annotated genes: detection of chemical stimulus involved in sensory perception of smell (1146)
Aspect: biological process
Evidence codes: IBA biological aspect of ancestor; IDA direct assay; IEA electronic annotation; IEP expression pattern; IGI genetic interaction; IMP mutant phenotype; ISA sequence alignment; ISO sequence orthology; ISS sequence or structural similarity; TAS traceable author statement

Genes annotated directly, continued:
- Or4p22: acts upstream of or within, ISA PMID:14611657
- Or4c1: acts upstream of or within, ISA PMID:14611657
- Or13a20: acts upstream of or within, ISA PMID:14611657 | involved in, IBA
- Or5ac19: acts upstream of or within, ISA PMID:14611657 | involved in, IBA
- Or4e1 (olfactory receptor family 4 subfamily E member 1): acts upstream of or within, ISA PMID:14611657
- Or52ae7 (olfactory receptor family 52 subfamily AE member 7): acts upstream of or within, ISA PMID:14611657
- Or1m1: acts upstream of or within, ISA PMID:14611657
- Or4f60: acts upstream of or within, ISA PMID:14611657
- Or51i2: acts upstream of or within, ISA PMID:14611657
- Or9i14: acts upstream of or within, ISA PMID:14611657 | involved in, IBA
- Or4k48: acts upstream of or within, ISA PMID:14611657
- Or51b6b: acts upstream of or within, ISA PMID:14611657
- Or10a3: acts upstream of or within, ISA PMID:14611657
- Or6c216: acts upstream of or within, ISA PMID:14611657
- Or52e3 (olfactory receptor family 52 subfamily E member 3): acts upstream of or within, ISA PMID:14611657
- Or13c7c: acts upstream of or within, TAS PMID:10452948; ISA PMID:14611657
- Or4d11: acts upstream of or within, ISA PMID:14611657
- Or12j4: acts upstream of or within, ISA PMID:14611657
- Or5j1: acts upstream of or within, ISA PMID:14611657 | involved in, IBA
- Or8d2: acts upstream of or within, ISA PMID:14611657 | involved in, IBA
- Or5ak22: acts upstream of or within, ISA PMID:14611657 | involved in, IBA
- Or1x2: acts upstream of or within, ISA PMID:14611657
- Or4c12b: acts upstream of or within, ISA PMID:14611657
- Or4c109: acts upstream of or within, ISA PMID:14611657
- Or2r11: acts upstream of or within, ISA PMID:14611657
- Or2a51: acts upstream of or within, ISA PMID:14611657
- Or11l3: acts upstream of or within, ISA PMID:14611657 | involved in, IBA
- Or2y1: acts upstream of or within, ISA PMID:14611657
- Or9r3: acts upstream of or within, ISA PMID:14611657 | involved in, IBA
- Or10d1c: acts upstream of or within, ISA PMID:14611657
- Or5ac24: acts upstream of or within, ISA PMID:14611657 | involved in, IBA
- Or5o1: acts upstream of or within, ISA PMID:14611657
- Mkks: acts upstream of or within, IMP PMID:15772095; IMP PMID:16170314
- Or10am5: acts upstream of or within, ISA PMID:14611657
- Or13f5: acts upstream of or within, ISA PMID:14611657
- Or4c103: acts upstream of or within, ISA PMID:14611657
- Or4c102: acts upstream of or within, ISA PMID:14611657
- Or51a6: acts upstream of or within, ISA PMID:14611657
- Or51e1: acts upstream of or within, ISA PMID:14611657
- Or51b17: acts upstream of or within, ISA PMID:14611657
- Or5g27: acts upstream of or within, ISA PMID:14611657 | involved in, IBA
- Or11g25: acts upstream of or within, ISA PMID:14611657
- Or2ak7: acts upstream of or within, ISA PMID:14611657
- Or13l2: acts upstream of or within, ISA PMID:14611657 | involved in, IBA
- Or5ak24: acts upstream of or within, ISA PMID:14611657 | involved in, IBA
- Or2ag17: acts upstream of or within, ISA PMID:14611657
- Or5al7: acts upstream of or within, ISA PMID:14611657 | involved in, IBA
- Or5i1: acts upstream of or within, ISO PMID:14611657 | involved in, IBA
- Or8g32: acts upstream of or within, ISA PMID:14611657 | involved in, IBA
- Or5b124: acts upstream of or within, ISA PMID:14611657 | involved in, IBA
- Or4k15b (olfactory receptor family 4 subfamily K member 15B): acts upstream of or within, ISA PMID:14611657
- Or5k1b: acts upstream of or within, ISA PMID:14611657 | involved in, IBA
- Or2b11: acts upstream of or within, ISA PMID:14611657
- Or52j3: acts upstream of or within, ISA PMID:14611657
- Or7a37: acts upstream of or within, ISA PMID:14611657
- Or5al1: acts upstream of or within, ISA PMID:14611657 | involved in, IBA
- Or5p62: acts upstream of or within, ISA PMID:14611657 | involved in, IBA
- Or51q1c: acts upstream of or within, ISA PMID:14611657
- Or6f1: acts upstream of or within, ISA PMID:14611657
- Or6n1: acts upstream of or within, ISA PMID:14611657
- Or5p4: acts upstream of or within, ISA PMID:14611657 | involved in, IBA
- Or13e8: acts upstream of or within, TAS PMID:10452948; ISA PMID:14611657
- Or11g7: acts upstream of or within, ISA PMID:14611657
- Or9q2: acts upstream of or within, ISA PMID:14611657 | involved in, IBA
- Or2y14 (olfactory receptor family 2 subfamily Y member 14): acts upstream of or within, ISA PMID:14611657
- Or5b120: acts upstream of or within, ISA PMID:14611657 | involved in, IBA
- Or5p56: acts upstream of or within, ISA PMID:14611657 | involved in, IBA
- Or5p52: acts upstream of or within, ISA PMID:14611657 | involved in, IBA
- Or52d1: acts upstream of or within, ISA PMID:14611657
- Or52r1c: acts upstream of or within, ISA PMID:14611657
- Or1e21: acts upstream of or within, ISA PMID:14611657
- Or2at4: acts upstream of or within, ISA PMID:14611657
- Or4f15: acts upstream of or within, ISA PMID:14611657
- Or1n1: acts upstream of or within, ISA PMID:14611657
- Or5w10: acts upstream of or within, ISA PMID:14611657 | involved in, IBA
- Or52a20: acts upstream of or within, ISA PMID:14611657
- Or8w1 (olfactory receptor family 8 subfamily U member 1): acts upstream of or within, ISA PMID:14611657 | involved in, IBA
- Or9g8: acts upstream of or within, ISA PMID:14611657 | involved in, IBA
- Or10d5j: acts upstream of or within, ISA PMID:14611657
- Or3a10: acts upstream of or within, ISA PMID:14611657
- Or5ar1: acts upstream of or within, ISA PMID:14611657 | involved in, IBA
- Or5t7: acts upstream of or within, ISA PMID:14611657 | involved in, IBA
- Or4c114: acts upstream of or within, ISA PMID:14611657
- Or7d9 (olfactory receptor family 7 subfamily D member 9): acts upstream of or within, ISA PMID:14611657
- Or8b49: acts upstream of or within, ISA PMID:14611657 | involved in, IBA
- Or1ab2 (olfactory receptor family 1 subfamily AB member 2): acts upstream of or within, ISA PMID:14611657
- Or52p1: acts upstream of or within, ISA PMID:14611657
- Or4a66: acts upstream of or within, ISA PMID:14611657
- Or5aq1: acts upstream of or within, ISA PMID:14611657 | involved in, IBA
- Or56a3b: acts upstream of or within, ISA PMID:14611657
- Or2j3: acts upstream of or within, ISA PMID:14611657
- Or4c107: acts upstream of or within, ISA PMID:14611657
- Or2ag16: acts upstream of or within, ISA PMID:14611657
- Or5af1: acts upstream of or within, ISA PMID:14611657 | involved in, IBA
- Or4b1d: acts upstream of or within, ISA PMID:14611657
- Or12j5 (olfactory receptor family 12 subfamily J member 5): acts upstream of or within, ISA PMID:14611657
- Or4c111: acts upstream of or within, ISA PMID:14611657
- Or52n2: acts upstream of or within, ISA PMID:14611657
- Or2at1: acts upstream of or within, ISA PMID:14611657
- Or1e29: acts upstream of or within, ISA PMID:14611657
- Or5k16: acts upstream of or within, ISA PMID:14611657 | involved in, IBA
- Or7e178: acts upstream of or within, ISA PMID:14611657
- Or10d1b: acts upstream of or within, ISA PMID:14611657
- Or4c104: acts upstream of or within, ISA PMID:14611657
- Or4b12: acts upstream of or within, ISA PMID:14611657
- Or5an1b: acts upstream of or within, ISA PMID:14611657 | involved in, IBA
- Or6k6: acts upstream of or within, ISA PMID:14611657
- Or2y10: acts upstream of or within, ISA PMID:14611657
- Or5ae1: acts upstream of or within, ISA PMID:14611657 | involved in, IBA
- Or6c69b: acts upstream of or within, ISA PMID:14611657
- Or8b48: acts upstream of or within, ISA PMID:14611657 | involved in, IBA
- Or12e7: acts upstream of or within, ISA PMID:14611657
- Or10g9: acts upstream of or within, ISA PMID:14611657
- Or5k3: acts upstream of or within, ISA PMID:14611657 | involved in, IBA
- Or5al6 (olfactory receptor family 5 subfamily AL member 6): acts upstream of or within, ISA PMID:14611657 | involved in, IBA
- Or2av9 (olfactory receptor family 2 subfamily AV member 9): acts upstream of or within, ISA PMID:14611657
- Or5b119: acts upstream of or within, ISA PMID:14611657 | involved in, IBA
- Or2ag15: acts upstream of or within, ISA PMID:14611657
- Or7c19: acts upstream of or within, ISA PMID:14611657
- Or2t44: acts upstream of or within, ISA PMID:14611657
- Or8g23: acts upstream of or within, ISA PMID:14611657 | involved in, IBA
- Or56b35: acts upstream of or within, ISA PMID:14611657
- Or2w2 (olfactory receptor family 2 subfamily W member 2): acts upstream of or within, ISA PMID:14611657
- Or6y1: acts upstream of or within, ISA PMID:14611657
- Or52e5: acts upstream of or within, ISA PMID:14611657
- Or5p69: acts upstream of or within, ISA PMID:14611657 | involved in, IBA
- Or6c213: acts upstream of or within, ISA PMID:14611657
- Gjb4: acts upstream of or within, IMP PMID:17728008
- Or6d15: acts upstream of or within, ISA PMID:14611657
- Or14j10: acts upstream of or within, ISA PMID:14611657 | involved in, IBA
- Or7e174: acts upstream of or within, ISA PMID:14611657
- Or1e25: acts upstream of or within, ISA PMID:14611657
- Or52k2: acts upstream of or within, ISA PMID:14611657
- Or14j3: acts upstream of or within, ISA PMID:14611657 | involved in, IBA
- Or4f6: acts upstream of or within, ISA PMID:14611657
- Or10v9: acts upstream of or within, ISA PMID:14611657 | involved in, IBA
- Or51s1: acts upstream of or within, ISA PMID:14611657
- Or8h10: acts upstream of or within, ISA PMID:14611657 | involved in, IBA
- Or2t29: acts upstream of or within, ISA PMID:14611657
- Or2y12: acts upstream of or within, ISA PMID:14611657
- Or5w8: acts upstream of or within, ISA PMID:14611657 | involved in, IBA
- Or5ak20: acts upstream of or within, ISA PMID:14611657 | involved in, IBA
- Or14a260: acts upstream of or within, ISA PMID:14611657 | involved in, IBA
- Or2y17: acts upstream of or within, ISA PMID:14611657
- Or5m10: acts upstream of or within, ISA PMID:14611657 | involved in, IBA
- Or51l14: acts upstream of or within, ISA PMID:14611657
- Or11m3 (olfactory receptor family 11 subfamily M member 3): acts upstream of or within, ISA PMID:14611657
- Or4n5: acts upstream of or within, ISA PMID:14611657
- Or8g55: acts upstream of or within, ISA PMID:14611657 | involved in, IBA
- Or2y6 (olfactory receptor family 2 subfamily Y member 6): acts upstream of or within, ISA PMID:14611657
- Or10a4: acts upstream of or within, ISA PMID:14611657
- Or52s6 (olfactory receptor family 52 subfamily S member 6): acts upstream of or within, ISA PMID:14611657
- Or5b113: acts upstream of or within, ISA PMID:14611657 | involved in, IBA
- Or1o2: acts upstream of or within, ISA PMID:14611657
- Or2y1e: acts upstream of or within, ISA PMID:14611657
- Or55b4 (olfactory receptor family 55 subfamily B member 4): acts upstream of or within, ISA PMID:14611657
- Or10s1: acts upstream of or within, ISA PMID:14611657
- Or8g2b: acts upstream of or within, ISA PMID:14611657 | involved in, IBA
- Or52n20: acts upstream of or within, ISA PMID:14611657
- Or1j13: acts upstream of or within, ISA PMID:14611657
- Or5b3 (olfactory receptor family 5 subfamily B member 3): acts upstream of or within, ISA PMID:14611657 | involved in, IBA
- Nxnl2: acts upstream of or within, IMP PMID:22343139 | involved in, IBA
- Or1j18: acts upstream of or within, ISA PMID:14611657
- Or51h1: acts upstream of or within, ISA PMID:14611657
- Or8s10: acts upstream of or within, ISA PMID:14611657
- Or14c45: acts upstream of or within, ISA PMID:14611657 | involved in, IBA
- Or4c115: acts upstream of or within, ISA PMID:14611657
- Or6c38 (olfactory receptor family 6 subfamily C member 38): acts upstream of or within, ISA PMID:14611657
- Or5k17: acts upstream of or within, ISA PMID:14611657 | involved in, IBA
- Or5b123: acts upstream of or within, ISA PMID:14611657 | involved in, IBA
- Or2v2: acts upstream of or within, ISA PMID:14611657
- Or5t9: acts upstream of or within, ISA PMID:14611657 | involved in, IBA
- Or5an1c: acts upstream of or within, ISA PMID:14611657 | involved in, IBA
- Or55b10 (olfactory receptor family 55 subfamily B member 10): acts upstream of or within, ISA PMID:14611657
- Or4c122: acts upstream of or within, ISA PMID:14611657
- Or13a27: acts upstream of or within, ISA PMID:14611657 | involved in, IBA
- Or52s1: acts upstream of or within, ISA PMID:14611657
- Or4c110: acts upstream of or within, ISA PMID:14611657
- Or5m12: acts upstream of or within, ISA PMID:14611657 | involved in, IBA
- Nav2: acts upstream of or within, IMP PMID:15158073
- Or10ag57: acts upstream of or within, ISA PMID:14611657
- Or5p51: acts upstream of or within, ISA PMID:14611657 | involved in, IBA
- Or2i1: acts upstream of or within, ISA PMID:14611657
- Or2ag1b: acts upstream of or within, ISA PMID:14611657
- Or4n4b: acts upstream of or within, ISA PMID:14611657
- Or2m12: acts upstream of or within, ISA PMID:14611657
- Or10j7: acts upstream of or within, ISA PMID:14611657
- Or5b117: acts upstream of or within, ISA PMID:14611657 | involved in, IBA
- Or4d6 (olfactory receptor family 4 subfamily D member 6): acts upstream of or within, ISA PMID:14611657
- Or10d4b: acts upstream of or within, ISA PMID:14611657
- Or4d10c: acts upstream of or within, ISA PMID:14611657
- Or2p2: acts upstream of or within, ISA PMID:14611657
- Or12k8: acts upstream of or within, ISA PMID:14611657
- Or5ac25: acts upstream of or within, ISA PMID:14611657 | involved in, IBA
- Or4k15c: acts upstream of or within, ISA PMID:14611657
- Igf1: involved in, TAS PMID:21496647
- Or1e32: acts upstream of or within, ISA PMID:14611657
- Or52ac1: acts upstream of or within, ISA PMID:14611657
- Or8c8: acts upstream of or within, ISA PMID:14611657 | involved in, IBA
- Or4f54: acts upstream of or within, ISA PMID:14611657
- Or8s2: acts upstream of or within, ISA PMID:14611657
- Or2ag20: acts upstream of or within, ISA PMID:14611657
- Or6c88: acts upstream of or within, ISA PMID:14611657
- Or10q3 (olfactory receptor family 10 subfamily Q member 3): acts upstream of or within, ISA PMID:14611657 | involved in, IBA
- Or12e10: acts upstream of or within, ISA PMID:14611657
- Or51af1: acts upstream of or within, ISA PMID:14611657
- Or5ac23: acts upstream of or within, ISA PMID:14611657 | involved in, IBA
- Or5be3: acts upstream of or within, ISA PMID:14611657 | involved in, IBA
- B2m: involved in, IMP PMID:10912502
- Or5a3: acts upstream of or within, ISA PMID:14611657 | involved in, IBA
- Or8b50: acts upstream of or within, ISA PMID:14611657 | involved in, IBA
- Or4f59: acts upstream of or within, ISA PMID:14611657
- Or8k18: acts upstream of or within, ISA PMID:14611657 | involved in, IBA
- Or8k16: acts upstream of or within, ISA PMID:14611657 | involved in, IBA
- Or52u1: acts upstream of or within, ISA PMID:14611657
- Or9s14: acts upstream of or within, ISA PMID:14611657 | involved in, IBA
- Or2y1c: acts upstream of or within, ISA PMID:14611657
- Or5k14: acts upstream of or within, ISA PMID:14611657 | involved in, IBA
- Or4k35: acts upstream of or within, ISA PMID:14611657
- Or6aa1: acts upstream of or within, ISA PMID:14611657
- Or4c52: acts upstream of or within, ISA PMID:14611657
- Or5h17: acts upstream of or within, ISA PMID:14611657 | involved in, IBA
- Or7g28: acts upstream of or within, ISA PMID:14611657
- Or4n4: acts upstream of or within, ISA PMID:14611657
- Or2y15: acts upstream of or within, ISA PMID:14611657
- Or4a67: acts upstream of or within, ISA PMID:14611657
- Or5h19: acts upstream of or within, ISA PMID:14611657 | involved in, IBA
- Dmxl2: acts upstream of or within, IMP PMID:30735494
- Or7g29: acts upstream of or within, ISA PMID:14611657
- Or11g26: acts upstream of or within, ISA PMID:14611657
- Or5b102: acts upstream of or within, ISA PMID:14611657 | involved in, IBA
- Or8s16: acts upstream of or within, ISA PMID:14611657
- Or1o3: acts upstream of or within, ISA PMID:14611657
- Or1ad1: acts upstream of or within, ISA PMID:14611657
- Or4c29: acts upstream of or within, ISA PMID:14611657
- Or7a38: acts upstream of or within, ISA PMID:14611657
- Or52r1b: acts upstream of or within, ISA PMID:14611657
- Or5l14: acts upstream of or within, ISA PMID:14611657 | involved in, IBA
- Or52ab4: acts upstream of or within, ISA PMID:14611657
- Or4g17: acts upstream of or within, ISA PMID:14611657
- Or7g18: acts upstream of or within, ISA PMID:14611657
- Or5p58: acts upstream of or within, ISA PMID:14611657 | involved in, IBA
- Or2t46: acts upstream of or within, ISA PMID:14611657
- Or4d1: acts upstream of or within, ISA PMID:14611657
- Or8k17: acts upstream of or within, ISA PMID:14611657
- Or5ak25: acts upstream of or within, ISO PMID:14611657 | involved in, IBA
- Or2ag12: acts upstream of or within, ISA PMID:14611657
- Or1s2: acts upstream of or within, ISA PMID:14611657
- Or51g1: acts upstream of or within, ISA PMID:14611657
- Or2z8: acts upstream of or within, ISA PMID:14611657
- Pde1c: acts upstream of or within, IGI with Pde4a PMID:19305400; IMP PMID:19305400
- Or4k2: acts upstream of or within, ISA PMID:14611657
- Or52e8: acts upstream of or within, ISA PMID:14611657
- Or2v1: acts upstream of or within, ISA PMID:14611657
- Or6b1: acts upstream of or within, ISA PMID:14611657
- Or4c108: acts upstream of or within, ISA PMID:14611657
- Or8d1: acts upstream of or within, ISA PMID:14611657 | involved in, IBA
- Or5d36: acts upstream of or within, ISA PMID:14611657 | involved in, IBA
- Or52d3: acts upstream of or within, ISA PMID:14611657
- Or2aj5: acts upstream of or within, ISA PMID:14611657
- Or14c41: acts upstream of or within, ISA PMID:14611657 | involved in, IBA
- Or4c118: acts upstream of or within, ISA PMID:14611657
- Or5w19: acts upstream of or within, ISA PMID:14611657 | involved in, IBA
- Or12e8: acts upstream of or within, ISA PMID:14611657
- Bpifb9a: involved in, IEA
- Or1j1: acts upstream of or within, ISA PMID:14611657
- Or6c214: acts upstream of or within, ISA PMID:14611657
- B3gnt2: acts upstream of or within, IMP PMID:15728829
- Or5al5: acts upstream of or within, ISA PMID:14611657 | involved in, IBA
- Or4f14b: acts upstream of or within, ISA PMID:14611657
- Or1r1: acts upstream of or within, ISA PMID:14611657
- Or7g31: acts upstream of or within, ISA PMID:14611657
- Or12d12: acts upstream of or within, ISO PMID:14611657
- Or10d1: acts upstream of or within, ISA PMID:14611657
- Or1j14: acts upstream of or within, ISA PMID:14611657
- Or1n2: acts upstream of or within, ISA PMID:14611657
- Or52a24: acts upstream of or within, ISA PMID:14611657
- Or2m13: acts upstream of or within, ISA PMID:14611657
- Or10u3: acts upstream of or within, ISA PMID:14611657
- Or4p8: acts upstream of or within, ISA PMID:14611657
- Or6c5 (olfactory receptor family 6 subfamily C member 5): acts upstream of or within, ISA PMID:14611657
- Or14a259: acts upstream of or within, ISA PMID:14611657 | involved in, IBA
- Or52s19 (olfactory receptor family 52 subfamily S member 19): acts upstream of or within, ISA PMID:14611657
- Or3a4: acts upstream of or within, ISA PMID:14611657
- Or8g28: acts upstream of or within, ISA PMID:14611657 | involved in, IBA
- Or8k22: acts upstream of or within, ISA PMID:14611657 | involved in, IBA
- Or2n1: acts upstream of or within, ISA PMID:14611657
- Or56b1 (olfactory receptor family 56 subfamily B member 1): acts upstream of or within, ISA PMID:14611657
- Or9i2: acts upstream of or within, ISA PMID:14611657 | involved in, IBA
- Or52a33: acts upstream of or within, ISA PMID:14611657
- Or3a1d: acts upstream of or within, ISA PMID:14611657
- Or4f14d: acts upstream of or within, ISA PMID:14611657
- Or4k37: acts upstream of or within, ISA PMID:14611657
- Or10a49: acts upstream of or within, ISA PMID:14611657
- Or8b8: acts upstream of or within, ISA PMID:14611657 | involved in, IBA
- Or2aj4: acts upstream of or within, ISA PMID:14611657
- Or51f1d: acts upstream of or within, ISA PMID:14611657
- Or51ai2: acts upstream of or within, ISA PMID:14611657
- Or5d43: acts upstream of or within, ISA PMID:14611657 | involved in, IBA
- Or4p18: acts upstream of or within, ISA PMID:14611657
- Or6s1: acts upstream of or within, ISA PMID:14611657
- Or2ag18: acts upstream of or within, ISA PMID:14611657
- Or5b121: acts upstream of or within, ISA PMID:14611657
- Or5d14: acts upstream of or within, ISA PMID:14611657 | involved in, IBA
- Or5h22: acts upstream of or within, ISA PMID:14611657 | involved in, IBA
- Or1o11: acts upstream of or within, ISA PMID:14611657
- Or5d16: acts upstream of or within, ISA PMID:14611657 | involved in, IBA
- Or7d10: acts upstream of or within, TAS PMID:9733924; ISA PMID:14611657
- Or10ag2: acts upstream of or within, ISA PMID:14611657
- Or2j6: acts upstream of or within, ISA PMID:14611657
- Or8h7: acts upstream of or within, ISA PMID:14611657 | involved in, IBA
- Or52h1: acts upstream of or within, ISA PMID:14611657
- Or8k33: acts upstream of or within, ISA PMID:14611657 | involved in, IBA
- Or10j3: acts upstream of or within, ISA PMID:14611657
- Or5p57: acts upstream of or within, ISA PMID:14611657 | involved in, IBA
- Or2b6: acts upstream of or within, ISA PMID:14611657
- Or10d3: acts upstream of or within, ISA PMID:14611657
- Or51a8: acts upstream of or within, ISA PMID:14611657
- Or4d10: acts upstream of or within, ISA PMID:14611657
- Or2f1: acts upstream of or within, ISO PMID:14611657
- Or52z12: acts upstream of or within, ISA PMID:14611657
- Or6c65 (olfactory receptor family 6 subfamily C member 65): acts upstream of or within, ISA PMID:14611657
- Or5m3b: acts upstream of or within, ISA PMID:14611657 | involved in, IBA
- Or10x1: acts upstream of or within, ISA PMID:14611657
- Cnga2: acts upstream of or within, IMP PMID:10798394; IMP PMID:21516098
- Or52b4: acts upstream of or within, ISA PMID:14611657
- Or7e176: acts upstream of or within, ISA PMID:14611657
- Or5m3: acts upstream of or within, ISA PMID:14611657 | involved in, IBA
- Or8d4: acts upstream of or within, ISA PMID:14611657 | involved in, IBA
- Or5w1: acts upstream of or within, ISA PMID:14611657 | involved in, IBA
- Or7e165: acts upstream of or within, ISA PMID:14611657
- Or8c20: acts upstream of or within, ISA PMID:14611657 | involved in, IBA
- Or8k24: acts upstream of or within, ISA PMID:14611657 | involved in, IBA
- Or5ac15: acts upstream of or within, ISA PMID:14611657 | involved in, IBA
- Or4c10 (olfactory receptor family 4 subfamily C member 10): acts upstream of or within, ISA PMID:14611657
- Or3a1: acts upstream of or within, ISA PMID:14611657
- Or6c215: acts upstream of or within, ISA PMID:14611657
- Or8g34: acts upstream of or within, ISA PMID:14611657 | involved in, IBA
- Or5w11: acts upstream of or within, ISA PMID:14611657 | involved in, IBA
- Or8k28: acts upstream of or within, ISA PMID:14611657 | involved in, IBA
- Or5bb10: acts upstream of or within, ISA PMID:14611657 | involved in, IBA
- Or4c106: acts upstream of or within, ISA PMID:14611657
- Or8i2: acts upstream of or within, ISA PMID:14611657 | involved in, IBA
- Or8b12i: acts upstream of or within, ISA PMID:14611657
- Or6z3: acts upstream of or within, ISA PMID:14611657
- Or2a56: acts upstream of or within, ISA PMID:14611657
- Or12j2: acts upstream of or within, ISA PMID:14611657
- Or51a39: acts upstream of or within, ISA PMID:14611657
- Or5p59 (olfactory receptor family 5 subfamily P member 59): acts upstream of or within, ISA PMID:14611657 | involved in, IBA
- Or2w3 (olfactory receptor family 2 subfamily W member 3): acts upstream of or within, ISA PMID:14611657
- Or8k38: acts upstream of or within, ISA PMID:14611657 | involved in, IBA
- Or56a3: acts upstream of or within, ISA PMID:14611657
- Or7g22: acts upstream of or within, ISA PMID:14611657
- Or52b1: acts upstream of or within, ISA PMID:14611657

Genes annotated directly: involved in, IBA (13):
Or5a21, Or5m13, Or5m11, Or5bb12, Or8h6, Or5k8, Or5d20, Or8b47, Or8c18, Or10w3, Or8k21, Or14p1, Or8g18

Further genes annotated to more specific terms (89):
Or2d3c, Or1p1c, Or10ak7, Or5bs2, Or4a76, Or52e19, Or2d3b, Or10ak8, Or10ak12, Or2h2c, Or4a47, Or4a69, Or7r1, Or4a80, Or2h1, Or4a71, Or56a41, Or6c7, Or1l4b, Or4a70, Or4a2, Or10ak13, Or12d15, Vmn2r65, Or4a74,
Or13p8, Or10j2, Vmn2r1, Or13p3, Or4c99, Or52b4i, Or4a81, Or10ak9, Or4a79, Vmn2r6, Or6c204, Or4a73, Or4a68, Or4a72, Or4p21, Or4s2, Or7g23, Or13p5, Vmn2r3, Or6c5b, Vmn2r4, Or4a77, Or2d2b, Vmn2r120, Or4a15,
Or2w1, Vmn2r7, Or13ae2, Or2h2, Or7a39, Vmn2r26, Or10h5, Or10ag54, Or52z15, Or10ac1, Vmn2r81, Gm7609, Vmn2r82, Or2d3, Or10ak11, Or51p1, Or10ag58, Or1e31, Vmn2r83, Or2w1b, Or7a42, Vmn2r2, Or10ak14, Or13p4, Or4a39,
Or1x6, Or2t35, Or2h1b, Or2a14, Or4a78, Or13p10, Or4c119, Or4f14c, Or10ak16, Or4p4, Gm52955, Or12e14, Or4a75, Vmn2r5
